Organism: Homo sapiens
Source: Enrichr library Virus-Host PPI P-HIPSTer 2020
Set type: human proteins that interact, or are predicted to interact, with a virus or viral protein
Resource: http://phipster.org/

Genes (29):
- ARHGEF4 (Rho guanine nucleotide exchange factor 4)
- B2M (beta-2-microglobulin)
- BAG3 (BAG cochaperone 3)
- BRCA1 (BRCA1 DNA repair associated)
- CD8A (CD8 subunit alpha)
- DAAM1 (dishevelled associated activator of morphogenesis 1)
- EZR (ezrin)
- FN1 (fibronectin 1)
- GRB2 (growth factor receptor bound protein 2)
- NDUFA9 (NADH:ubiquinone oxidoreductase subunit A9)
- PAICS (phosphoribosylaminoimidazole carboxylase and phosphoribosylaminoimidazolesuccinocarboxamide synthase)
- PFAS (phosphoribosylformylglycinamidine synthase)
- PLD1 (phospholipase D1)
- PSMD4 (proteasome 26S subunit ubiquitin receptor, non-ATPase 4)
- SACK1F (scaffolding CK1 anchoring protein F)
- SFN (stratifin)
- SIRT1 (sirtuin 1)
- SRC (SRC proto-oncogene, non-receptor tyrosine kinase)
- SRPK2 (SRSF protein kinase 2)
- STAT1 (signal transducer and activator of transcription 1)
- STAT3 (signal transducer and activator of transcription 3)
- VARS1 (valyl-tRNA synthetase 1)
- VCAM1 (vascular cell adhesion molecule 1)
- YWHAB (tyrosine 3-monooxygenase/tryptophan 5-monooxygenase activation protein beta)
- YWHAE (tyrosine 3-monooxygenase/tryptophan 5-monooxygenase activation protein epsilon)
- YWHAG (tyrosine 3-monooxygenase/tryptophan 5-monooxygenase activation protein gamma)
- YWHAH (tyrosine 3-monooxygenase/tryptophan 5-monooxygenase activation protein eta)
- YWHAQ (tyrosine 3-monooxygenase/tryptophan 5-monooxygenase activation protein theta)
- YWHAZ (tyrosine 3-monooxygenase/tryptophan 5-monooxygenase activation protein zeta)

Set: Cowpox virus CPXV061 protein (gene: CPXV061 CDS)
